Gene class: Elevated expression in Mural cells (cell type group)
Species: Homo sapiens
Database: Human Protein Atlas

Genes (276):
- A2M: (cell type enhanced, 723.8 nCPM)
- ABCC9: (cell type enhanced, 414.1 nCPM)
- ACKR3 (atypical chemokine receptor 3): (cell type enhanced, 182.8 nCPM)
- ACTA2: (group enriched, 5257.0 nCPM)
- ADAMTS1: (cell type enhanced, 929.1 nCPM)
- ADAMTS12: (cell type enhanced, 183.1 nCPM)
- ADAMTS4: (cell type enhanced, 498.2 nCPM)
- ADAMTS8: (cell type enhanced, 34.7 nCPM)
- ADAMTS9: (cell type enhanced, 774.0 nCPM)
- ADCY3: (cell type enhanced, 335.0 nCPM)
- ADGRA2: (cell type enhanced, 74.5 nCPM)
- ADGRF5: (cell type enhanced, 337.3 nCPM)
- ADIRF: (cell type enhanced, 5029.0 nCPM)
- ADORA2A: (group enriched, 3.9 nCPM)
- ADRA2A (adrenoceptor alpha 2A): (cell type enhanced, 156.9 nCPM)
- ADRA2B (adrenoceptor alpha 2B): (cell type enhanced, 16.5 nCPM)
- ADRA2C: (cell type enhanced, 45.8 nCPM)
- AEBP1 (AE binding protein 1): (cell type enhanced, 246.1 nCPM)
- AGAP2: (cell type enhanced, 29.6 nCPM)
- AGTR1: (cell type enhanced, 193.5 nCPM)
- ANGPT4: (group enriched, 48.2 nCPM)
- AOC3 (amine oxidase copper containing 3): (group enriched, 150.4 nCPM)
- APOLD1: (cell type enhanced, 367.7 nCPM)
- ARHGEF17: (cell type enhanced, 176.6 nCPM)
- ARHGEF25 (Rho guanine nucleotide exchange factor 25): (cell type enhanced, 7.8 nCPM)
- ARTN: (cell type enhanced, 15.5 nCPM)
- ASB2 (ankyrin repeat and SOCS box containing 2): (cell type enhanced, 3.4 nCPM)
- ASPN: (cell type enhanced, 79.5 nCPM)
- AVPR1A: (cell type enhanced, 208.4 nCPM)
- AXL: (cell type enhanced, 391.5 nCPM)
- B4GALNT1: (cell type enhanced, 12.7 nCPM)
- BARX1 (BARX homeobox 1): (cell type enhanced, 16.1 nCPM)
- BATF3: (cell type enhanced, 25.1 nCPM)
- BCAM (basal cell adhesion molecule (Lutheran blood group)): (cell type enhanced, 539.3 nCPM)
- BGN: (cell type enhanced, 530.8 nCPM)
- BMP5: (cell type enhanced, 88.4 nCPM)
- BRSK2: (cell type enhanced, 39.6 nCPM)
- C11orf96: (group enriched, 37.1 nCPM)
- C1QTNF1: (cell type enhanced, 271.5 nCPM)
- C1QTNF2: (cell type enhanced, 38.6 nCPM)
- C20orf202: (cell type enhanced, 2.7 nCPM)
- CACNA1C: (cell type enhanced, 464.1 nCPM)
- CACNA1H: (cell type enhanced, 77.6 nCPM)
- CALCA: (group enriched, 17.2 nCPM)
- CALD1: (cell type enhanced, 3489.9 nCPM)
- CALHM5: (cell type enhanced, 11.3 nCPM)
- CASQ2: (cell type enhanced, 219.6 nCPM)
- CAVIN1 (caveolae associated protein 1): (cell type enhanced, 569.0 nCPM)
- CAVIN3: (cell type enhanced, 430.7 nCPM)
- CCDC102B: (cell type enhanced, 446.1 nCPM)
- CCDC107: (cell type enhanced, 311.4 nCPM)
- CCDC3: (cell type enhanced, 331.2 nCPM)
- CCL19: (cell type enhanced, 218.7 nCPM)
- CCL2: (cell type enhanced, 1395.1 nCPM)
- CCL26: (cell type enhanced, 37.6 nCPM)
- CCL8: (group enriched, 112.6 nCPM)
- CCN4: (cell type enhanced, 23.1 nCPM)
- CCN5: (cell type enhanced, 188.0 nCPM)
- CCR10: (group enriched, 36.9 nCPM)
- CDH6: (cell type enhanced, 221.5 nCPM)
- CH25H: (cell type enhanced, 214.2 nCPM)
- CHRD: (cell type enhanced, 25.7 nCPM)
- CNN1: (cell type enhanced, 526.4 nCPM)
- CNR1: (group enriched, 138.8 nCPM)
- COL14A1: (cell type enhanced, 343.8 nCPM)
- COL18A1: (cell type enhanced, 435.5 nCPM)
- COL4A1 (collagen type IV alpha 1 chain): (cell type enhanced, 1138.1 nCPM)
- COL4A2: (cell type enhanced, 1082.0 nCPM)
- COL5A3: (cell type enhanced, 241.1 nCPM)
- COL6A1: (cell type enhanced, 439.3 nCPM)
- COL6A2: (cell type enhanced, 723.9 nCPM)
- COL6A3: (cell type enhanced, 312.0 nCPM)
- COX4I2: (cell type enriched, 328.8 nCPM)
- CRIP2: (cell type enhanced, 379.1 nCPM)
- CRISPLD2 (cysteine rich secretory protein LCCL domain containing 2): (cell type enhanced, 1418.0 nCPM)
- CSAG1: (cell type enhanced, 2.6 nCPM)
- CSDC2: (cell type enhanced, 76.3 nCPM)
- CSPG4: (cell type enhanced, 129.4 nCPM)
- CSRP1: (cell type enhanced, 884.2 nCPM)
- CSRP2: (cell type enhanced, 542.1 nCPM)
- CXCL12: (cell type enhanced, 190.0 nCPM)
- CXCL9: (group enriched, 10.1 nCPM)
- CYGB: (cell type enhanced, 94.8 nCPM)
- CYSLTR2: (cell type enhanced, 48.6 nCPM)
- DAAM2: (cell type enhanced, 266.1 nCPM)
- DACT3: (cell type enhanced, 72.7 nCPM)
- DCBLD1: (cell type enhanced, 121.4 nCPM)
- DEFB124 (defensin beta 124): (group enriched, 15.9 nCPM)
- DGKG: (cell type enhanced, 438.4 nCPM)
- DLC1: (cell type enhanced, 2360.9 nCPM)
- DLK1: (group enriched, 608.8 nCPM)
- DMP1: (cell type enhanced, 1.2 nCPM)
- DMPK (DM1 protein kinase): (cell type enhanced, 114.5 nCPM)
- DSTN: (cell type enhanced, 4533.4 nCPM)
- EBF2: (cell type enhanced, 344.3 nCPM)
- ECRG4 (ECRG4 augurin precursor): (group enriched, 418.8 nCPM)
- EDNRA: (cell type enhanced, 302.2 nCPM)
- EDNRB (endothelin receptor type B): (cell type enhanced, 261.6 nCPM)
- EGFL6: (cell type enhanced, 186.9 nCPM)
- EGFLAM: (cell type enhanced, 330.1 nCPM)
- EHD2: (cell type enhanced, 179.2 nCPM)
- ELN: (cell type enhanced, 306.8 nCPM)
- ENSG00000282218: (cell type enhanced, 96.7 nCPM)
- ENSG00000286143: (cell type enhanced, 2.1 nCPM)
- EPHA3: (cell type enhanced, 165.9 nCPM)
- EPS8: (cell type enhanced, 1360.2 nCPM)
- FABP4: (group enriched, 1116.7 nCPM)
- FAM162B: (group enriched, 206.6 nCPM)
- FGF7: (cell type enhanced, 163.6 nCPM)
- FLNA (filamin A): (cell type enhanced, 1439.3 nCPM)
- FOXC2: (cell type enhanced, 69.4 nCPM)
- FOXF1: (group enriched, 30.6 nCPM)
- FOXF2: (group enriched, 24.2 nCPM)
- FOXL1: (cell type enhanced, 13.3 nCPM)
- FOXS1: (group enriched, 40.9 nCPM)
- GADD45B: (cell type enhanced, 2536.8 nCPM)
- GEM: (cell type enhanced, 372.4 nCPM)
- GGT5: (cell type enhanced, 241.6 nCPM)
- GJA4: (cell type enhanced, 370.1 nCPM)
- GJC1: (cell type enhanced, 192.9 nCPM)
- GJD3: (cell type enhanced, 3.3 nCPM)
- GPR20 (G protein-coupled receptor 20): (group enriched, 7.4 nCPM)
- GRIP2: (group enriched, 87.5 nCPM)
- GRP: (cell type enhanced, 5.0 nCPM)
- GSC: (cell type enhanced, 4.9 nCPM)
- GUCY1A1: (cell type enhanced, 367.1 nCPM)
- GUCY1A2: (cell type enhanced, 487.8 nCPM)
- HES4: (cell type enhanced, 647.4 nCPM)
- HEY2: (cell type enhanced, 110.7 nCPM)
- HEYL: (cell type enhanced, 181.7 nCPM)
- HGF (hepatocyte growth factor): (cell type enhanced, 145.1 nCPM)
- HIC1 (HIC ZBTB transcriptional repressor 1): (cell type enhanced, 66.5 nCPM)
- HIGD1B: (cell type enriched, 340.9 nCPM)
- HOXC8: (cell type enhanced, 1.8 nCPM)
- HRC (histidine rich calcium binding protein): (cell type enhanced, 45.6 nCPM)
- HS3ST2: (group enriched, 156.4 nCPM)
- HSPB6: (cell type enhanced, 240.7 nCPM)
- HTR1B: (cell type enhanced, 3.7 nCPM)
- IGFBP5: (cell type enhanced, 1809.1 nCPM)
- IGFBP6: (cell type enhanced, 663.3 nCPM)
- IGFBP7: (cell type enhanced, 5056.4 nCPM)
- IL17B: (cell type enhanced, 18.1 nCPM)
- IL24 (interleukin 24): (group enriched, 120.6 nCPM)
- IL6: (cell type enhanced, 566.0 nCPM)
- IRAG1: (cell type enhanced, 160.9 nCPM)
- ITGA1: (cell type enhanced, 444.3 nCPM)
- ITGA8: (cell type enhanced, 626.4 nCPM)
- JAG1: (cell type enhanced, 380.0 nCPM)
- JPH2: (cell type enhanced, 152.2 nCPM)
- KANK2: (cell type enhanced, 259.1 nCPM)
- KCNA5: (cell type enhanced, 61.3 nCPM)
- KCNAB1: (cell type enhanced, 167.5 nCPM)
- KCNE4: (cell type enhanced, 194.4 nCPM)
- KCNJ8: (cell type enhanced, 122.0 nCPM)
- KCNK17: (cell type enhanced, 19.6 nCPM)
- KCNMB1: (cell type enhanced, 116.3 nCPM)
- KLHL30: (group enriched, 9.4 nCPM)
- LBH: (cell type enhanced, 455.5 nCPM)
- LGI2: (cell type enhanced, 14.5 nCPM)
- LGI4: (cell type enhanced, 203.5 nCPM)
- LHFPL6: (cell type enhanced, 1137.9 nCPM)
- LIMS2: (cell type enhanced, 113.7 nCPM)
- LMOD1: (cell type enhanced, 812.0 nCPM)
- LRRC32: (group enriched, 61.4 nCPM)
- LZTS1: (cell type enhanced, 92.2 nCPM)
- MAP1B: (cell type enhanced, 770.7 nCPM)
- MATN3: (cell type enhanced, 12.8 nCPM)
- MCAM: (group enriched, 966.8 nCPM)
- MEOX2: (cell type enhanced, 100.1 nCPM)
- MFAP4: (cell type enhanced, 164.5 nCPM)
- MFGE8 (milk fat globule EGF and factor V/VIII domain containing): (cell type enhanced, 747.9 nCPM)
- MOCS1: (cell type enhanced, 92.9 nCPM)
- MRGPRF: (cell type enhanced, 128.2 nCPM)
- MSC: (cell type enhanced, 27.3 nCPM)
- MSRB3: (cell type enhanced, 615.7 nCPM)
- MT1A: (group enriched, 1000.0 nCPM)
- MT1M: (cell type enhanced, 1147.3 nCPM)
- MUSTN1: (cell type enriched, 25.1 nCPM)
- MYH11 (myosin heavy chain 11): (group enriched, 1312.5 nCPM)
- MYL9 (myosin light chain 9): (cell type enhanced, 4662.5 nCPM)
- MYO1B: (cell type enhanced, 639.3 nCPM)
- MYOCD: (group enriched, 325.5 nCPM)
- NAA11 (N-alpha-acetyltransferase 11, NatA catalytic subunit): (cell type enhanced, 33.9 nCPM)
- NES: (cell type enhanced, 77.3 nCPM)
- NEURL1B: (cell type enhanced, 196.4 nCPM)
- NGF: (cell type enhanced, 124.9 nCPM)
- NID1 (nidogen 1): (cell type enhanced, 407.2 nCPM)
- NID2: (cell type enhanced, 75.9 nCPM)
- NOTCH3: (cell type enhanced, 532.4 nCPM)
- NR2F2: (cell type enhanced, 683.4 nCPM)
- NRIP2: (cell type enhanced, 20.7 nCPM)
- NTF3: (cell type enhanced, 78.0 nCPM)
- NTRK3: (cell type enhanced, 613.8 nCPM)
- NXPH3: (cell type enhanced, 16.7 nCPM)
- OLFML2A: (cell type enhanced, 61.7 nCPM)
- OR51E1: (cell type enhanced, 26.7 nCPM)
- PCDH18: (cell type enhanced, 48.3 nCPM)
- PDE3A: (cell type enhanced, 1060.7 nCPM)
- PDE4C: (group enriched, 4.9 nCPM)
- PDGFRB: (cell type enhanced, 779.9 nCPM)
- PLA2G5: (cell type enhanced, 235.1 nCPM)
- PLAC9: (cell type enhanced, 424.2 nCPM)
- PLN: (group enriched, 698.5 nCPM)
- PLXND1: (cell type enhanced, 96.5 nCPM)
- PPP1R14A: (cell type enhanced, 1020.9 nCPM)
- PRELP: (cell type enhanced, 169.4 nCPM)
- PRKG1: (cell type enhanced, 4014.6 nCPM)
- PRRX1 (paired related homeobox 1): (cell type enhanced, 349.9 nCPM)
- PTGDR2: (cell type enhanced, 11.4 nCPM)
- PTGER1: (group enriched, 14.7 nCPM)
- PTP4A3: (cell type enhanced, 18.8 nCPM)
- RASD2: (cell type enhanced, 30.3 nCPM)
- RASL11A: (cell type enhanced, 113.5 nCPM)
- RASL12: (cell type enhanced, 121.1 nCPM)
- RBPMS2: (cell type enhanced, 135.6 nCPM)
- RCAN2: (cell type enhanced, 1220.1 nCPM)
- REM1: (cell type enhanced, 59.4 nCPM)
- REN: (cell type enhanced, 58.8 nCPM)
- RERGL: (cell type enriched, 850.4 nCPM)
- RGS16: (cell type enhanced, 498.4 nCPM)
- RGS5: (group enriched, 2480.1 nCPM)
- RGS6: (cell type enhanced, 1480.7 nCPM)
- RGS7BP: (cell type enhanced, 68.3 nCPM)
- RRAD: (cell type enhanced, 437.5 nCPM)
- RRAS: (cell type enhanced, 275.9 nCPM)
- S1PR3: (cell type enhanced, 64.1 nCPM)
- SBSPON: (cell type enhanced, 93.9 nCPM)
- SCN4B: (cell type enhanced, 45.4 nCPM)
- SELENOM: (cell type enhanced, 952.7 nCPM)
- SEMA5B: (cell type enhanced, 36.0 nCPM)
- SH3RF3: (cell type enhanced, 287.4 nCPM)
- SLC2A4: (cell type enhanced, 2.7 nCPM)
- SLC38A11: (cell type enhanced, 261.4 nCPM)
- SLC6A1 (solute carrier family 6 member 1): (group enriched, 128.9 nCPM)
- SLC6A12: (cell type enhanced, 44.3 nCPM)
- SLIT3: (cell type enhanced, 1000.4 nCPM)
- SMARCD3: (cell type enhanced, 120.9 nCPM)
- SMIM10: (cell type enhanced, 61.7 nCPM)
- SNCG (synuclein gamma): (cell type enhanced, 577.1 nCPM)
- SOD3: (cell type enhanced, 716.4 nCPM)
- SPARCL1: (cell type enhanced, 4427.3 nCPM)
- SPEG: (cell type enhanced, 103.9 nCPM)
- SSTR2: (cell type enhanced, 3.2 nCPM)
- STAMBPL1: (cell type enhanced, 338.0 nCPM)
- STEAP4: (cell type enhanced, 1115.7 nCPM)
- STIMATE-MUSTN1: (cell type enhanced, 2.7 nCPM)
- SUSD2: (cell type enhanced, 73.1 nCPM)
- SUSD5: (cell type enhanced, 142.8 nCPM)
- SYNPO2: (cell type enhanced, 813.9 nCPM)
- TAGLN: (group enriched, 11546.2 nCPM)
- TBX18: (cell type enhanced, 127.7 nCPM)
- TBX2: (cell type enhanced, 255.6 nCPM)
- TBX4 (T-box transcription factor 4): (group enriched, 8.6 nCPM)
- TBX5: (cell type enhanced, 56.1 nCPM)
- TCF15: (group enriched, 19.1 nCPM)
- TCF21: (cell type enhanced, 70.9 nCPM)
- THPO: (cell type enhanced, 4.5 nCPM)
- TIMP4: (cell type enhanced, 54.1 nCPM)
- TMEM119: (cell type enhanced, 29.0 nCPM)
- TMEM204: (cell type enhanced, 84.4 nCPM)
- TMEM47: (cell type enhanced, 123.4 nCPM)
- TNC: (cell type enhanced, 680.5 nCPM)
- TNN: (cell type enhanced, 14.7 nCPM)
- TNS1: (cell type enhanced, 701.6 nCPM)
- TNS2: (cell type enhanced, 152.0 nCPM)
- TPM2: (group enriched, 5605.5 nCPM)
- TRPC3: (group enriched, 62.7 nCPM)
- TRPC4: (cell type enhanced, 127.7 nCPM)
- TRPC6: (cell type enhanced, 196.8 nCPM)
- TSLP: (cell type enhanced, 36.8 nCPM)
- TWIST1: (cell type enhanced, 52.0 nCPM)
- WFDC1 (WAP four-disulfide core domain 1): (cell type enhanced, 158.2 nCPM)
- WNT2: (group enriched, 44.8 nCPM)
- WNT6: (cell type enhanced, 53.5 nCPM)
- WTIP (WT1 interacting protein): (cell type enhanced, 232.3 nCPM)
- ZFHX3: (cell type enhanced, 1812.6 nCPM)
